Set: neutropenia
Species: Homo sapiens
Database: Harmonizome dataset DISEASES Text-mining Gene-Disease Association Evidence Scores
Set type: disease
Association: gene-disease associations from automated text-mining of biomedical literature
Measurement: association by text-mining

Genes (427):
CSF3, CSF2, CSF3R, HAX1, CDAN1, TOP1, IL3, G6PC3, ELANE, CD34, SLC37A4, UGT1A1, GFI1, TAFAZZIN, ERBB2, UGT1A6, CD177, CD4, SBDS, EGFR, G6PC1, B3GAT1, TYMS, KLK3, C5AR1,
DPYD, THPO, AP3B1, NKX6-2, CRP, ALB, VPS13B, IFNA1, ITGAM, USB1, JPT1, FCGR3B, MPO, WAS, GOT1, TPMT, GOT2, ALPG, ALPP, ALPL, CYP3A4, ABCB1, DLL1, IFNA2, IL2,
CXCR4, TXNL1, TRIM37, IL11, TNF, CD33, IFNG, SLC35A2, CD40LG, NCAM1, LTF, ACKR5, IL6, CXCL8, ITGAL, NDUFS4, UGT1A7, ABCC2, KRAS, MTOR, NRAS, VPS45, ERCC1, ASRGL1, FCGR3A,
HRAS, UGT1A9, CD52, MGP, SLCO1B1, IL1B, CDA, CDH3, PPP4C, LEF1, CD79A, HCLS1, GART, AK2, FLT3, ERCC2, CP, HTR3A, LCK, PLK1, EPO, DCT, FUT4, TPRG1L, PFN2,
TYMP, EXOC6B, BOC, IGLV2-14, AURKB, UGT1A3, PIGA, DHFR, PIDD1, IL1A, MMP8, CD19, DNAJA1, DCK, UGT1A10, UGT1A8, UGT1A5, JAGN1, UGT1A4, XRCC3, GFI1B, CD5, XRCC1, SLC28A1, GCNA,
B2M, SRI, RGMA, FASLG, CD7, MLX, NAAA, GSTP1, RAB27A, SYK, CYP2C8, ZC3H12D, NDUFS7, MPL, CYP2C9, ESR1, LYZ, SLC44A2, HLA-C, PRTN3, SIX3, ABCG2, KIF11, JAK2, CXCL12,
F2, ZC3H18, C8orf34, SRRD, IKZF3, VEGFA, ARL5C, SLCO1B3, OR2Y1, RAB3D, STAT3, RRM1, IL6R, PGR, OR4F29, CD22, GSTM1, SELL, ZNF638, POLK, CARD9, FXYD5, CYP2C19, SLC29A1, LYST,
F3, CXCR2, SERPINB3, FCGR1A, PCLAF, SEPTIN1, HDAC9, ITPA, ANKS1A, PPP2R3B, MAEA, IGLL5, IFNA17, MASP2, BTC, IFNA21, PPIG, MTHFR, DCTD, SLC37A2, CEBPE, TRAC, MTX3, RER1, CCL3,
BTK, WEE1, HNF4A, SLC28A2, IL1RN, ITGB3, RARS1, IFNA7, CYGB, DNMT3B, ZMAT3, PAXBP1, CLTB, FTL, FTH1, DAND5, TNFRSF1B, CAT, FCN1, SRGN, TFEC, TP53, IGLV2-8, ADA, REL,
DSC3, CD38, GSTT4, GSTT1, TOP2B, IL17RA, SLC37A3, OLA1, POLR1C, KITLG, IGLV3-10, ANKRD11, MYLIP, PGRMC1, ANXA5, GUSB, TF, CYP2A6, UMPS, ABCC1, SOD2, CTSG, KNG1, DCAF5, CES1P1,
CD40, SRC, LLGL2, PRF1, SLC37A1, TLR9, IGF1R, KLK7, FCGR2C, PDZRN3, NKTR, ALK, TBPL1, GGT1, NBL1, HRH2, ACE, LAMTOR2, TRIM21, BCL2, EP400, CR1, AKT1, CAMP, CPN1,
RBM25, ZNF135, UGT2B7, NCAM2, CD63, CYCS, KIF16B, TCN1, STAT5A, IL2RA, GZMB, DLG2, CREM, FBLIM1, PSMA7, IMPDH2, DKKL1, DCXR, FCN3, MBL2, TAF12, MAPK10, HP, BRCA1, PC,
BHLHE41, SLC5A7, MET, PLOD1, HPR, DYNLT4, DNM2, SEPTIN8, VAPA, FANCL, H3-7, OR10R2, SPIC, MATK, H3-3A, H3-3B, GSTA1, SELP, FGF7, TUBB1, SEPTIN14, PNP, ARPC3, PLCB1, GCDH,
CSF2RA, FN1, VGF, TDP1, GALNT14, ABCB10, OR10T2, RDH11, LBP, ACTG1, CEACAM8, FCN2, PIK3R4, FLT1, IGFBP3, APOLD1, NIN, SLC5A5, ICAM1, SEZ6L2, RECQL4, CFH, KCNAB2, STX8, ACKR1,
BLVRB, SEPTIN10, SERINC5, CUTA, IGLV6-57, SIGLEC9, CNTN5, RUNX1, IL4, PLCB4, AOAH, CHEK1, MX2, C3, ADA2, SELE, CYP2D7, STAT1, SH2D1A, CD55, CXCL10, TNFSF13B, CYP2D6, MYSM1, SLC19A1,
PPCS, GNG8, SLC35B2, GGT2P, CHRFAM7A, STAT5B, CDC42, CABIN1, TTC12, CD59, IFNA5, FANCB, ACSM2A, TNS3, AOX1, CLU, UROS, NLK, CISH, SLC17A5, CELA1, SETBP1, ARHGDIB, TCIRG1, SLC45A2,
LYN, ARHGDIA, NAMPT, SERPINB1, SOCS3, NR0B2, SUZ12, HCK, MAP2K3, CEBPB, FBXW7, GSK3B, IFNGR1, MEIS1, SULT2B1, BANF1, YWHAQ, PRKN, CSF1, BIRC5, EP300, RAC2, SLPI, ZBTB16, SIRT1,
ATP2A2, PBX1
